Organism: Danio rerio
Source: Gene Ontology annotations
Aspect: biological process
Evidence codes: IBA biological aspect of ancestor; IEA electronic annotation

Genes annotated directly (1):
- vta1 (vesicle (multivesicular body) trafficking 1): involved in, IEA; IBA

Genes annotated directly: involved in, IBA (5):
chmp7 chmp4ba chmp6b chmp4bb chmp5b

Further genes annotated to more specific terms (5):
- ptpn23a (protein tyrosine phosphatase, non-receptor type 23, a)
- ptpn23b (protein tyrosine phosphatase, non-receptor type 23, b)
- snf8 (SNF8 subunit of ESCRT-II)
- vps25 (vacuolar protein sorting 25 homolog)
- vps36 (vacuolar protein sorting 36 homolog)

GO term: late endosome to vacuole transport via multivesicular body sorting pathway
The directed movement of substances from endosomes to vacuoles by a pathway in which molecules are sorted into multivesicular bodies, which then fuse with the vacuole.
Identifier: GO:0032511
Synonyms: endosome to vacuole transport via MVB sorting pathway
Parent terms: is a endosome transport via multivesicular body sorting pathway; is a late endosome to vacuole transport
Child terms with annotated genes: protein transport to vacuole involved in ubiquitin-dependent protein catabolic process via the multivesicular body sorting pathway (5)
